sno(s)RNA-containing ribonucleoprotein complex
Saccharomyces cerevisiae S288C, Gene Ontology annotations

A ribonucleoprotein complex that contains an RNA molecule of the snoRNA family and associated proteins. Many are involved in a step of processing of rRNA molecules: cleavage, 2'-O-methylation, or pseudouridylation, but other RNA types can be targets as well. The majority fall into one of two classes, box C/D type or box H/ACA type, which are conserved across eukaryotes and archaea. Other members include the telomerase RNA and the ribonuclease MRP RNA.

Identifier: GO:0005732
Parent terms: is a ribonucleoprotein complex
Child terms with annotated genes: ribonuclease MRP complex (12); box H/ACA RNP complex (34); box C/D RNP complex (54)
Aspect: cellular component
Evidence codes: IBA biological aspect of ancestor; IDA direct assay; IEA electronic annotation; IPI physical interaction; NAS non-traceable author statement; TAS traceable author statement

Genes annotated directly (12):
- LCP5 (small subunit rRNA maturation protein LCP5): part of, TAS PMID:10690410
- LSM2 (Sm-like protein LSM2): part of, IPI with LSM4, LSM5, LSM6, LSM7 PMID:15075370
- LSM3 (U4/U6-U5 snRNP complex subunit LSM3): part of, IPI with LSM2, LSM4, LSM5, LSM6 PMID:15075370
- LSM4 (U6 snRNA complex subunit LSM4): part of, IPI with LSM2, LSM5, LSM6, LSM7 PMID:15075370
- LSM5 (RNA-binding protein LSM5): part of, IPI with LSM2, LSM4, LSM6, LSM7 PMID:15075370
- LSM6 (U4/U6-U5 snRNP complex subunit LSM6): part of, IPI with LSM2, LSM4, LSM5, LSM7 PMID:15075370; IBA
- LSM7 (Sm-like protein LSM7): part of, IPI with LSM2, LSM4, LSM5, LSM6 PMID:15075370
- MPP10 (rRNA-processing protein MPP10): part of, IEA
- NAF1 (RNA-binding snoRNP assembly protein): part of, IEA; IBA
- NHP2 (snoRNA-binding protein NHP2): part of, IDA PMID:9843512; IDA PMID:9848653
- NOP10 (snoRNP complex protein NOP10): part of, IDA PMID:9843512
- UTP11 (rRNA-processing protein UTP11): part of, NAS PMID:12068309

Further genes annotated to more specific terms (98):
SNR37, SNR57, SNR189, SNR42, SNR13, SNU13, SNR3, SNR64, SNR17B, SNR50, SNR62, POP7, SNR72, YMR265C, SNR68, SNR43, SNR33, SNR81, SNR5, SNR45, SNR67, SNR47, SNR82, NOP58, SNR36,
SNR60, SNR56, SNR52, SNR83, SNR61, SNR17A, SNR54, SNR40, SNR18, RPP1, POP5, SNR51, PSP2, SNR76, SNR79, SNR31, PUS7, NOP1, CBF5, SNR71, SNR55, SNR70, SNR128, SNR58, SNR75,
SNR161, SNR10, SNR11, SNR24, SNR39, SNR35, SNR39B, SNR48, SNR78, SNR63, POP6, SNR53, NME1, SNR9, SNR4, SNR191, POP1, SNM1, SNR84, SNR77, RMP1, SNR46, SNI445, SNR30, SNR69,
SNR73, SNR38, SNR41, POP3, SNR32, GAR1, SNR66, NOP56, POP4, SNR44, SNR59, SNR8, SNR34, SNR65, SNR190, SNR87, POP8, SNR85, SNR49, SNR86, RRP9, SNR80, SNR74
